SFXN5 (Homo sapiens): relations recorded in MSigDB transcription factor motif sets

SFXN5 has its expression controlled by AR; JUN; MAFG; NFE2L2.